Organism: Homo sapiens
Source: miEAA, NPInter mature

microRNAs (18):
hsa-miR-616-3p, hsa-miR-34b-3p, hsa-miR-495-3p, hsa-miR-582-3p, hsa-miR-138-1-3p, hsa-miR-26a-2-3p, hsa-miR-934, hsa-miR-888-3p, hsa-miR-3148, hsa-miR-155-3p, hsa-miR-600, hsa-miR-3182, hsa-miR-1323, hsa-miR-4278, hsa-miR-3133, hsa-miR-1909-3p, hsa-miR-130a-3p, hsa-miR-625-3p

microRNA set: EID2
